Organism: Homo sapiens
Source: Harmonizome dataset Allen Brain Atlas Prenatal Human Brain Tissue Gene Expression Profiles
Set type: tissue
Association: gene-tissue associations by differential expression of gene across tissues
Measurement: gene expression by microarray

High expression (285):
GRIK2 CAMK2N1 TMEM71 NMT2 BHMT NR4A2 LOC389332 KRT8P45 DSE DYRK2 LMOD3 TAL2 PP12613 PRRC2A TAS2R8 TG FOXR2 CDH12 WASHC5 IL18R1 DLG1 GPD2 PRDM8 PCLO CCDC186
SPRY2 PPFIBP1 LAIR2 FOSL2 TRHDE ZDHHC2 GNAO1 KRT8P41 NPPA SAMD5 CLCN6 TTLL7 WNT11 GNB4 TYRP1 HOMER1 IKBKE APPBP2 ATP2A3 TMEM163 PATL2 GGT6 RBSN TPK1 TLL1
TRAM2 GRIP1 NYAP2 CDH10 ASNS RNASE10 REP15 NOL4 ATP6V0E2-AS1 CUX1 TFAP2D SMIM43 KRT8 TRAF5 L1TD1 GNG2 PSIP1 ZNF804A CRIM1 FARP1 MMP16 ARMS2 SH2D1A UBE4A JMY
KCTD1 LRP12 THEMIS GPATCH2 TIPARP HLF LHFPL2 SRGAP3 DERA VIT GUCY2C PRR34 ADAMTS2 NETO2 TMEM185A SFMBT2 KLHL4 PLXNA4 SSR1 GRIA3 IL17REL ZFP30 FKTN PTPRK LAYN
DNAJB13 CNOT6L ZNF461 ADCY2 EPHA5 SLC30A4 LETR1 SNTG2 HTR2C ACTL7B GRK3 PRKCI PITX1 CSMD2 RPL31P11 EVPL TBL1XR1 CCDC91 DRD5 TMEM170B EFNA2 PLIN4 BST1 KIF16B ARHGEF3
GNAZ PRICKLE2 MTNAP1 ANKRD12 LOC643797 FTL CCDC73 MMEL1 NTNG2 MAU2 HTR2A TENM3 B3GALT2 GPR160 WDR1 POU6F2 GRIA1 ATXN2L ACP7 WASL HDGFL3 JMJD1C-AS1 TMOD3 FCGR3B LARP1B
RAB11FIP2 FAP LRIT1 LOC388242 PELI1 CDH3 RASGEF1C USP9X TMEM140 LOC440434 ZBTB49 XKR4 CPSF7 LMO3 LMO4 BCLAF3 NBPF4 STRBP TYW5 USP33 KCNA1 TTTY7 FTH1P20 TMEM89 ZNF706
NANOGP1 LYRM7 OVCH1 TAT ZBTB34 PCDH9 METTL2B MTHFD2L NUAK1 SMARCA2 MCM3AP-AS1 TRAM2-AS1 SASH1 ATP2B1 SYN3 NRCAM FZD7 HDHD2 ATF7IP PTPRS PIK3C2G UCA1 MMD HAS3 TSPAN5
TRIM51 RHCG RCAN2 OR5M3 GALR2 LOC100128108 HS3ST3B1 SMAD2 EXOC6 FAM53A HYOU1 SYCP3 PIN4P1 ASIC2 SULF1 TULP4 GPR85 ZNF558 CFHR4 RLIM SLC26A4 LINC00158 OR4F21 STXBP4 C3orf49
TGOLN2 SLC17A8 ANKRD34A MTMR8 METRNL MTCL1 ATF7IP2 EPHA4 LTBP2 NETO1 APOH CACNG3 DDX4 USP2 TIFAB SLAIN2 SRGAP2C KALRN LRP1B SEPTIN7P9 NKAIN2 ITLN2 CLVS1 IL18RAP TAPBPL
GOPC BRD10 ANKRD36B EFR3A CAMTA2 KCNQ5 YPEL5 PDE4D NPNT ZNF182 PTPRT ADGRF4 CXorf58 CDKL3 KLF6 INSYN2A B3GLCT SMAD1 MGRN1 SCP2D1-AS1 PABPC1 CFAP57 STK32B RGS12 YTHDC2
PRKAR2B MYO5A ANKRD36C NIPAL1 ZNF587 CCBE1 ADAMTS16 RAB14 CHRM3 DPM2

Low expression (213):
SALL4, SLC8B1, KIRREL3-AS3, ZNF488, CLCN1, ASPDH, PCP2, HLA-DRA, C11orf16, ANAPC16, NCOR2, METAP1D, CEP164, CHRM4, RNF121, HLA-DMA, MKS1, NOL10, TIAM1, GADD45G, SLC25A52, GLRX5, ABCA10, HSPE1P7, ATP5MC2,
ARSG, COQ4, MRPL51, PRRG4, BICRA, CLIC6, SWI5, SLC25A42, TNFRSF8, MTM1, SV2C, SSR4P1, SLC25A51P1, GPA33, LAMTOR5, PGRMC1, EXOSC7, VCX, KRTAP5-5, RTL9, NFIC, TXNL4A, NIP7, SLC30A5, HOXC4,
VKORC1L1, SORD, LRRN4CL, HEATR6, C14orf132, TMTC4, ALG14, TRMT6, PBDC1, COL6A5, ABCA11P, SDHC, TRMT2A, PCBP3, SPANXA2-OT1, TMEM187, KIRREL2, ATP6AP1L, MRPL32, C4orf33, MRPL57, KHK, HPCA, FGL2, EMILIN1,
ARHGEF16, ANKRD13C-DT, SLC6A1, COL26A1, OSTCP2, PIGC, RHO, DAND5, ALPL, MKRN3, ZNF582, NAA20, FEN1, COA6, VCL, SPG21, MICB, STIMATE, CCDC61, OTUD1, LOC100131482, MROH7, PRSS57, SYCN, BLNK,
OSBPL9, FBXL13, SNHG10, TMEM217, SLC25A51, RBBP8NL, PLA2G2A, BFAR, TYR, RFX5, SEMA6A, TPD52L2, LAP3, GGCX, NOAZFP, PF4, COQ7, TIGD4, SIPA1L2, LOC643085, JAML, OPLAH, SMIM24, LOC100132062, ATXN3,
CALCB, CHRNG, NUPR1, PFDN6, LINC01590, NCAPG2, GPRC5C, RRS1, KTN1-AS1, TRIM34, CARINH, COL6A2, LOC494141, CACUL1, SLC43A1, ERH, SLC22A5, ZSCAN18, ORMDL2, EVA1C, MPLKIP, OR2A1, RPP14, PLP1, SND1,
MRFAP1, PCYT1A, SPTLC1, GHRH, P2RX4, CIRBP-AS1, DDX54, KIF18B, ANKRD18A, OSTC, HSD11B2, TM2D2, HPR, TATDN3, PDCD6, ACYP2, TYMP, NAT8B, FAM53B, IQCC, GNPTG, MRPS17, TMEM176B, SLAMF1, HAPLN4,
FAM162A, PWWP3B, NDUFA2, TLCD3A, SLC6A19, RASL12, DCDC1, SEC23IP, CHCHD5, FAM86C2P, LCK, MTRF1, RPL32P3, TRIM65, NUDT22, FAM47C, CDC26, ACTC1, NTPCR, MRPS16, PYM1, CDH15, OXTR, UQCC5, SLC16A11,
OR1D5, ACBD6, RMDN3, RPL23AP64, DIO3, USP46-DT, SYT15, PPBP, PRPS1, ITGAE, OR2AG2, NDUFB5, CEPT1

Set: IZ in dysgranular insular cortex
